Organism: Bos taurus
Source: Gene Ontology annotations
Aspect: biological process
Evidence codes: IBA biological aspect of ancestor; IEA electronic annotation; ISS sequence or structural similarity

Genes annotated directly (11):
- DFFA: involved in, IEA
- DFFB: involved in, IEA; IBA
- DICER1 (dicer 1, ribonuclease III): involved in, IBA
- DNASE1L3 (deoxyribonuclease 1L3): involved in, IBA; IEA
- DNASE2 (deoxyribonuclease 2, lysosomal): involved in, IBA; IEA
- DNASE2B (deoxyribonuclease 2 beta): involved in, IBA; IEA
- ENDOG (endonuclease G): involved in, IBA
- EXOG (exo/endonuclease G): involved in, IBA
- FOXL2 (forkhead box L2): involved in, ISS; IEA
- NME1 (non-metastatic cells 1, protein (NM23A) expressed in): involved in, ISS; IEA
- VPS54 (VPS54 subunit of GARP complex): involved in, IEA

GO term: apoptotic DNA fragmentation
The cleavage of DNA during apoptosis, which usually occurs in two stages: cleavage into fragments of about 50 kbp followed by cleavage between nucleosomes to yield 200 bp fragments.
Identifier: GO:0006309
Synonyms: DNA catabolic process during apoptosis; DNA catabolism during apoptosis; DNA fragmentation involved in apoptotic nuclear change; endonucleolytic DNA catabolic process involved in apoptosis
Parent terms: is a DNA catabolic process; part of apoptotic nuclear changes
